Organism: Danio rerio
Source: Alliance of Genome Resources disease annotations
Evidence codes: IEA electronic annotation

Associated genes (1):
- pex1 (peroxisomal biogenesis factor 1): implicated via orthology, IEA based on PEX1 (Hsa)

Disease: peroxisome biogenesis disorder 1A
A Zellweger syndrome that has material basis in homozygous or compound heterozygous mutation in the PEX1 gene on chromosome 7q21.
Identifier: DOID:0080476
Synonyms: PBD1A; peroxisome biogenesis disorder 1A (Zellweger)
Parent terms: is a Zellweger syndrome
